symbiont entry into host cell
Drosophila melanogaster, Gene Ontology annotations

The process by which a symbiont breaches the plasma membrane or cell envelope and enters the host cell. The process ends when the symbiont or its genome is released into the host cell.

Identifier: GO:0046718
Parent terms: is a symbiont entry into host; part of viral life cycle
Aspect: biological process
Evidence codes: HMP high-throughput mutant phenotype; IMP mutant phenotype

Genes annotated directly (25):
- Rab3 (Rab3): involved in, HMP PMID:30445201
- TSG101 (Tumor susceptibility gene 101): involved in, HMP PMID:30445201
- Mvl (Malvolio): involved in, IMP PMID:21843867
- Arf4 (ADP ribosylation factor 4): involved in, HMP PMID:30445201
- Rab5 (Rab5): involved in, HMP PMID:30445201
- shi (shibire): involved in, HMP PMID:30445201
- sau (sauron): involved in, HMP PMID:30445201
- Rab30 (Rab30): involved in, HMP PMID:30445201
- Sec10 (Secretory 10): involved in, HMP PMID:30445201
- Vps4 (Vacuolar protein sorting 4): involved in, HMP PMID:30445201
- Rab8 (Rab8): involved in, HMP PMID:30445201
- Rab2 (Rab2): involved in, HMP PMID:30445201
- Rab10 (Rab10): involved in, HMP PMID:30445201
- lt (light): involved in, HMP PMID:30445201
- Rab7 (Rab7): involved in, HMP PMID:30445201
- Sec8 (Secretory 8): involved in, HMP PMID:30445201
- AP-1-2beta (Adaptor Protein complex 1/2, beta subunit): involved in, HMP PMID:30445201
- Rab35 (Rab35): involved in, HMP PMID:30445201
- Rab11 (Rab11): involved in, HMP PMID:30445201
- Vps29 (Vacuolar protein sorting 29): involved in, HMP PMID:30445201
- Rab26 (Rab26): involved in, HMP PMID:30445201
- Vps60 (Vacuolar protein sorting 60): involved in, HMP PMID:30445201
- Vps11 (Vacuolar protein sorting 11): involved in, HMP PMID:30445201
- shrb (shrub): involved in, HMP PMID:30445201
- Rab14 (Rab14): involved in, HMP PMID:30445201
